Disease: Cervical rib
Species: Homo sapiens
Database: DisGeNET, all sources
UMLS: C0158779
Class: Congenital Abnormality

Score 0.1 to 0.3 (9):
RUNX2 GPC4 GATA6 GPC3 SON RBM8A PUF60 ANKRD11 IFT57

Score below 0.1, mostly text-mined (2):
- HOXA5 (homeobox A5)
- HOXB5 (homeobox B5)
